GO term: protein K48-linked ubiquitination
Species: Homo sapiens
Database: Gene Ontology annotations
Description: A protein ubiquitination process in which a polymer of ubiquitin, formed by linkages between lysine residues at position 48 of the ubiquitin monomers, is added to a protein. K48-linked ubiquitination targets the substrate protein for degradation.
Identifier: GO:0070936
Synonyms: protein K48-linked polyubiquitination
Parent terms: is a protein polyubiquitination
Aspect: biological process
Evidence codes: IBA biological aspect of ancestor; IC inferred by curator; IDA direct assay; IEA electronic annotation; IMP mutant phenotype; ISS sequence or structural similarity

Genes annotated directly (96):
- AMFR (autocrine motility factor receptor): involved in, IDA PMID:12847084; IDA (has input UBL4A) PMID:24424410; IBA
- ANAPC1 (anaphase promoting complex subunit 1): involved in, IDA PMID:29033132
- ANAPC10 (anaphase promoting complex subunit 10): involved in, IDA PMID:29033132
- ANAPC11 (anaphase promoting complex subunit 11): involved in, IDA PMID:29033132
- ANAPC13 (anaphase promoting complex subunit 13): involved in, IDA PMID:29033132
- ANAPC15 (anaphase promoting complex subunit 15): involved in, IDA PMID:29033132
- ANAPC16 (anaphase promoting complex subunit 16): involved in, IDA PMID:29033132
- ANAPC2 (anaphase promoting complex subunit 2): involved in, IDA PMID:29033132
- ANAPC4 (anaphase promoting complex subunit 4): involved in, IDA PMID:29033132
- ANAPC5 (anaphase promoting complex subunit 5): involved in, IDA PMID:29033132
- ANAPC7 (anaphase promoting complex subunit 7): involved in, IDA PMID:29033132
- ARIH2 (ariadne RBR E3 ubiquitin protein ligase 2): involved in, IDA PMID:16118314; IDA PMID:19340006
- BFAR (bifunctional apoptosis regulator): involved in, IDA (has input BFAR) PMID:21068390
- BTRC (beta-transducin repeat containing E3 ubiquitin protein ligase): involved in, IDA (part of negative regulation of T cell receptor signaling pathway) PMID:38225265
- CDC16 (cell division cycle 16): involved in, IDA PMID:29033132
- CDC23 (cell division cycle 23): involved in, IDA PMID:29033132
- CDC26 (cell division cycle 26): involved in, IDA PMID:29033132
- CDC27 (cell division cycle 27): involved in, IDA PMID:29033132
- CDC34 (cell division cycle 34, ubiquitin conjugating enzyme): involved in, IDA PMID:20061386; IEA
- CUL1 (cullin 1): involved in, IDA (part of proteasome-mediated ubiquitin-dependent protein catabolic process) PMID:15145941; IDA PMID:23263282; IEA
- CUL3 (cullin 3): involved in, IDA PMID:25684205; IDA (part of regulation of cellular response to insulin stimulus) PMID:27708159
- DTX3L (deltex E3 ubiquitin ligase 3L): involved in, IDA PMID:26479788
- DTX4 (deltex E3 ubiquitin ligase 4): involved in, IDA (part of proteasome-mediated ubiquitin-dependent protein catabolic process; part of negative regulation of innate immune response) PMID:27692986
- FBXO38 (F-box protein 38): involved in, IDA PMID:30487606; IBA
- FBXO7 (F-box protein 7): involved in, IDA (part of SCF-dependent proteasomal ubiquitin-dependent protein catabolic process; part of negative regulation of canonical NF-kappaB signal transduction) PMID:33010352; IDA (part of proteasome-mediated ubiquitin-dependent protein catabolic process) PMID:36646384
- FBXO9 (F-box protein 9): involved in, IDA (part of proteasome-mediated ubiquitin-dependent protein catabolic process) PMID:34480022
- HACE1 (HECT domain and ankyrin repeat containing E3 ubiquitin protein ligase 1): involved in, IDA PMID:22036506
- HUWE1 (HECT, UBA and WWE domain containing E3 ubiquitin protein ligase 1): involved in, IDA PMID:27746020
- IFI27 (interferon alpha inducible protein 27): involved in, IMP PMID:27194766
- ITCH (itchy E3 ubiquitin protein ligase): involved in, IDA PMID:19881509; IDA (part of negative regulation of cytoplasmic pattern recognition receptor signaling pathway) PMID:27736772; IDA PMID:30328013; IEA
- KBTBD2 (kelch repeat and BTB domain containing 2): involved in, IDA (part of regulation of cellular response to insulin stimulus) PMID:27708159
- KBTBD6 (kelch repeat and BTB domain containing 6): involved in, IDA PMID:25684205; IEA
- KBTBD7 (kelch repeat and BTB domain containing 7): involved in, IDA PMID:25684205; IEA
- KCMF1 (potassium channel modulatory factor 1): involved in, IDA PMID:38297121
- KLHL3 (kelch like family member 3): involved in, IDA PMID:23576762
- MARCHF5 (membrane associated ring-CH-type finger 5): involved in, IDA (part of negative regulation of cytoplasmic pattern recognition receptor signaling pathway) PMID:31881323
- MARCHF6 (membrane associated ring-CH-type finger 6): involved in, IDA PMID:15673284
- MID2 (midline 2): involved in, IMP PMID:35266954
- MYCBP2 (MYC binding protein 2): involved in, IDA PMID:29997255
- NEDD4L (NEDD4 like E3 ubiquitin protein ligase): involved in, IDA (has input KCNH2) PMID:21463633
- NT5C2 (5'-nucleotidase, cytosolic II): involved in, IDA (part of negative regulation of defense response to virus by host) PMID:36159777
- PELI1 (pellino E3 ubiquitin protein ligase 1): involved in, IMP PMID:29883609; IBA
- PRKN (parkin RBR E3 ubiquitin protein ligase): involved in, IDA (has input ZNF746) PMID:21376232; IDA (has input FBXW7; occurs in neuron; occurs in brain) PMID:23858059
- RBX1 (ring-box 1): involved in, IDA PMID:15103331; IDA PMID:25684205; IDA (part of regulation of cellular response to insulin stimulus) PMID:27708159; IDA PMID:29658272; 2 more
- RFFL (ring finger and FYVE like domain containing E3 ubiquitin protein ligase): involved in, IDA PMID:18450452; IDA PMID:22609986; IEA
- RNF115 (ring finger protein 115): involved in, ISS; IEA
- RNF126 (ring finger protein 126): involved in, ISS; IEA
- RNF146 (ring finger protein 146): involved in, IMP PMID:21478859
- RNF152 (ring finger protein 152): involved in, IDA PMID:21203937
- RNF170 (ring finger protein 170): involved in, IDA (part of negative regulation of toll-like receptor 3 signaling pathway) PMID:31076723
- RNF187 (ring finger protein 187): involved in, IMP PMID:20852630
- RNF216 (ring finger protein 216): involved in, IDA PMID:19893624
- RNF34 (ring finger protein 34): involved in, IMP PMID:25012219; IEA
- RNF4 (ring finger protein 4): involved in, ISS
- RNF5 (ring finger protein 5): involved in, IDA PMID:19285439
- RNF6 (ring finger protein 6): involved in, ISS; IEA
- RNF8 (ring finger protein 8): involved in, IDA PMID:21911360; IDA PMID:22266820; IDA PMID:22373579; IBA
- SKP1 (S-phase kinase associated protein 1): involved in, IDA (part of proteasome-mediated ubiquitin-dependent protein catabolic process) PMID:15145941; IDA PMID:23263282; IDA PMID:29997255
- SKP2 (S-phase kinase associated protein 2): involved in, IMP PMID:27194766
- SPSB3 (splA/ryanodine receptor domain and SOCS box containing 3): involved in, IDA PMID:38418882
- SYVN1 (synoviolin 1): involved in, IDA (part of ubiquitin-dependent protein catabolic process) PMID:14593114
- TNFAIP3 (TNF alpha induced protein 3): involved in, IDA PMID:15258597
- TOPORS (TOP1 binding arginine/serine rich protein, E3 ubiquitin ligase): involved in, IDA PMID:15247280
- TRIM21 (tripartite motif containing 21): involved in, IDA (part of proteasomal protein catabolic process) PMID:36359729
- TRIM25 (tripartite motif containing 25): involved in, IDA (part of response to oxidative stress) PMID:36075446
- TRIM31 (tripartite motif containing 31): involved in, IDA PMID:27929086
- TRIM32 (tripartite motif containing 32): involved in, IDA (part of innate immune response) PMID:40793792
- TRIM36 (tripartite motif containing 36): involved in, IDA (part of proteasome-mediated ubiquitin-dependent protein catabolic process) PMID:37875418
- TRIM45 (tripartite motif containing 45): involved in, IDA (part of proteasome-mediated ubiquitin-dependent protein catabolic process; part of negative regulation of inflammatory response) PMID:36681779
- TRIM55 (tripartite motif containing 55): involved in, IDA (part of positive regulation of non-canonical NF-kappaB signal transduction) PMID:37816088
- TRIM6 (tripartite motif containing 6): involved in, IDA (part of positive regulation of type I interferon-mediated signaling pathway) PMID:24882218
- TRIM65 (tripartite motif containing 65): involved in, IDA (part of negative regulation of inflammatory response) PMID:31310649; IDA (part of negative regulation of NLRP3 inflammasome complex assembly) PMID:34512673
- TTC3 (tetratricopeptide repeat domain 3): involved in, IDA PMID:20059950
- UBE2A (ubiquitin conjugating enzyme E2 A): involved in, IDA PMID:20061386; IDA PMID:38297121; IEA
- UBE2B (ubiquitin conjugating enzyme E2 B): involved in, IDA PMID:20061386; IEA
- UBE2C (ubiquitin conjugating enzyme E2 C): involved in, IDA PMID:20061386
- UBE2D1 (ubiquitin conjugating enzyme E2 D1): involved in, IDA PMID:20061386; IBA; IEA
- UBE2D2 (ubiquitin conjugating enzyme E2 D2): involved in, IDA PMID:20061386; IBA; IEA
- UBE2D3 (ubiquitin conjugating enzyme E2 D3): involved in, IDA PMID:20061386; IBA; IEA
- UBE2D4 (ubiquitin conjugating enzyme E2 D4): involved in, IDA PMID:20061386; IBA; IEA
- UBE2E1 (ubiquitin conjugating enzyme E2 E1): involved in, IDA PMID:20061386; IBA; IEA
- UBE2E2 (ubiquitin conjugating enzyme E2 E2): involved in, IDA PMID:20061386; IBA; IEA
- UBE2E3 (ubiquitin conjugating enzyme E2 E3): involved in, IDA PMID:20061386; IBA; IEA
- UBE2G1 (ubiquitin conjugating enzyme E2 G1): involved in, IDA PMID:14593114; IDA PMID:20061386; IEA
- UBE2G2 (ubiquitin conjugating enzyme E2 G2): involved in, IDA PMID:20061386
- UBE2H (ubiquitin conjugating enzyme E2 H): involved in, IDA PMID:20061386
- UBE2K (ubiquitin conjugating enzyme E2 K): involved in, IDA PMID:20061386
- UBE2Q2 (ubiquitin conjugating enzyme E2 Q2): involved in, IDA PMID:20061386; IBA
- UBE2R2 (ubiquitin conjugating enzyme E2 R2): involved in, IDA PMID:20061386; IEA
- UBE2T (ubiquitin conjugating enzyme E2 T): involved in, IDA PMID:20061386
- UBE3A (ubiquitin protein ligase E3A): involved in, IDA PMID:12890688
- UBE3C (ubiquitin protein ligase E3C): involved in, IDA PMID:11278995; IDA PMID:32039437; IDA (part of ubiquitin-dependent protein catabolic process; part of protein K29-linked ubiquitination) PMID:33637724
- UBR4 (ubiquitin protein ligase E3 component n-recognin 4): involved in, IDA PMID:29033132; IDA PMID:38297121
- UBR5 (ubiquitin protein ligase E3 component n-recognin 5): involved in, IDA PMID:28689657; IDA PMID:29033132; IDA PMID:29378950; IDA PMID:37620400
- ZNRF1 (zinc and ring finger 1): involved in, ISS; IBA; IEA
- ZNRF2 (zinc and ring finger 2): involved in, IBA
